Organism: Homo sapiens
Source: Enrichr library Elsevier Pathway Collection
Set type: genes taking part in a curated pathway
Resource: http://www.transgene.ru/disease-pathways/

Genes (21):
TNF OPTN PDPK1 TNFRSF1A NFKBIA HTT GNAQ AIFM1 CYCS GRB2 AKT1 SOS1 ITPR1 GRM5 SLC1A2 MCU SLC1A3 GRM1 ENDOG CASP9 CASP3

Gene set: Glutamate Mediated Excitotoxicity in Glaucoma
